Organism: Caenorhabditis elegans
Source: WormBase anatomy annotations

Genes expressed here (8):
- cnd-1 (Neurogenic differentiation factor 1): WBPaper00040986
- dpy-31 (Zinc metalloproteinase dpy-31): WBPaper00040986
- egl-18 (Putative transcription factor egl-18): WBPaper00004833
- elt-6 (Transcription factor elt-6): WBPaper00004833
- hcp-3 (Histone H3-like centromeric protein hcp-3): uncertain, WBPaper00005281
- nhr-2 (Nuclear hormone receptor family member nhr-2): uncertain, WBPaper00002779
- ten-1 (EGF-like domain-containing protein;Teneurin-1;Tox-GHH domain-containing protein): WBPaper00025239
- zip-8 (bZIP transcription factor 8): WBPaper00040986

Genes expressed here: enriched, WBPaper00061340 (300):
dpf-5, R11E3.2, C50F4.4, hsp-16.2, F43C11.6, his-60, snr-3, sto-1, kbp-1, mod-5, cutl-1, homt-1, dnj-22, lem-4, psf-2, C32B5.7, srlf-31, W03H9.2, ran-1, his-33, trr-1, plk-1, pold-2, eol-1, efl-2,
skpt-1, shc-2, gyg-2, cav-1, acin-1, D1007.10, fdgt-2, phkg-1, top-2, sosi-1, mis-12, apm-3, erh-2, htz-1, sas-5, cki-1, spd-2, fbxb-40, cht-1, tbx-2, row-1, let-504, lin-35, F08G2.8, H39E23.2,
fbxb-100, cdk-1, F54D5.5, Y106G6H.14, F35G2.1, hlh-3, gmn-1, knl-2, smc-3, F23B12.4, Y53F4B.62, Y48E1C.2, asfl-1, nrde-4, C08F1.10, mdt-6, M106.2, T22C1.1, smu-2, slcr-46.1, ooc-5, brd-1, Y87G2A.20, rgs-11, pole-1,
attf-2, set-1, sorf-1, F13A7.14, cpf-1, C36B1.14, usp-5, skih-2, Y47G6A.31, F40G9.5, ZC449.7, F56F4.8, F14H3.6, C01G6.3, atg-10, ZK809.9, R05D7.7, mcm-5, F10E7.1, F55C9.15, unc-86, Y37E11AL.3, tsen-54, sgo-1, T02E1.8,
cnc-8, asp-4, F53H1.4, F23A7.3, F01D5.8, Y41E3.1, Y71H2AM.6, zen-4, his-29, hil-2, hsr-9, phf-15, mix-1, clp-2, bub-3, pigg-1, mcm-7, T27A1.2, T24D1.2, spdl-1, kbp-2, lin-5, dock-11, smc-6, kle-2,
hmg-1.1, hcp-6, brc-1, F28F8.9, tbb-1, nlp-57, B0024.3, bub-1, unc-62, pstk-1, W04A8.1, nse-1, swd-2.2, shc-3, Y82E9BR.1, apx-1, mcm-4, spn-4, ctf-8, hat-1, cdt-1, pals-27, cutl-25, lin-54, gfl-1,
hrpu-1, ints-5, phf-10, bir-1, rfc-4, cin-4, pcn-1, F32E10.9, T07F10.5, attf-6, tpxl-1, toh-1, vab-2, C09G4.4, attf-3, ptpn-22, F44E2.10, dct-16, T05A7.3, R166.2, F41G3.6, ndx-2, dgn-1, T28F2.2, orc-2,
ssq-1, lipt-1, efl-3, nasp-1, tebp-1, T22C1.5, F31E3.2, csc-1, ZK930.5, rfc-3, lsm-6, C43D7.8, his-24, F40G9.6, hsp-16.41, inx-22, polk-1, kbp-5, R10E4.11, cyd-1, F40F4.7, klp-19, sap-49, Y75B8A.18, cdl-1,
rom-5, K04C2.8, intk-1, elof-1, C49A9.10, pup-2, cku-70, cdk-2, R13A5.11, C50F4.6, ZK930.6, cdc-25.1, his-16, nlp-81, his-64, pif-1, unc-61, lmbr-1, K08F4.3, npp-8, tmyb-1, Y57G11C.36, toe-2, cyk-4, F28H6.4,
orc-1, orc-3, fan-1, F59E12.1, fhip-1, knl-1, rsa-1, sas-7, smc-4, tag-342, C30A5.10, dut-1, isw-1, bmk-1, lron-11, air-1, degl-1, Y106G6H.16, cec-8, Y73C8C.8, gst-23, parg-1, lin-38, pph-6, rsa-2,
acs-4, Y37E3.30, M01F1.4, mcm-6, F54E7.9, gpr-2, par-6, Y54G2A.36, hmt-1, ceh-30, clc-19, rpa-1, K07F5.12, nonu-1, EEED8.4, egl-44, pri-2, capg-2, aipl-1, set-3, W03D8.5, Y81G3A.6, smrn-1, F33H2.3, fbxa-169,
K07F5.16, gldi-5, repo-1, nemp-1, ceh-93, Y69A2AR.28, arle-14, F26F4.8, dscc-1, ceh-43, mes-6, ddl-2, div-1, skr-19, hex-4, tsct-2, elc-1, epg-8, ugt-50, his-45, Y50D4A.6, C08F1.6, C08B11.9, fbxc-18, C07H6.9

Structure: ABprapaaap
embryonic cell
Identifier: WBbt:0005977
Parent terms: is a embryonic cell
